Organism: Homo sapiens
Source: Enrichr library Rummagene transcription factors
Set type: gene sets mined from supplementary tables of open-access papers
Resource: https://rummagene.com/

Genes (946):
CS, TRIM77, IFNA14, TIMMDC1, BLK, H4C16, EIF1, DBNDD1, CLDN9, NOA1, PTMA, MRPL32, CEP295, TMEM259, MECR, CYP4F2, CHTF18, CPOX, PIM3, NME3, ZNF668, GBA2, NIPA2, TUB, CIP2A,
PGAP1, ZNF672, SLC41A3, SRRD, OR2L3, UCHL3, LIAS, USP17L12, ATP5F1E, KRTAP19-5, PDGFRL, HEATR1, TSC2, HUS1, DEFB4B, BCCIP, OR2T8, ARHGAP39, TLCD3B, CNGA1, RMDN1, SPRR2B, KISS1R, PLXNA2, KRTAP10-1,
ZNF213, RAB26, NDUFS5, USP17L11, STIL, DYRK1A, TMED7-TICAM2, NAF1, TESK1, TRIM49C, MPHOSPH10, WFDC10A, IRF7, TVP23A, ATP6V0A4, GNL1, ARL13B, OVOL2, USP17L21, CGB8, RPL19, DEXI, RBM17, CASKIN1, SLC35F3,
BACE1, SDCBP, NDUFA5, CEP152, ZG16, GTF2IRD2B, SMAD1, PWP1, CEP192, TTC39C, RGS2, RNF6, NDUFS1, COG7, H2BC5, KLHDC8A, USP17L28, PAPOLA, KLHDC3, ULBP2, H2AC20, PTAR1, KRTAP10-4, CD37, THUMPD1,
H3C13, HSPA14, SDHD, SPHK2, TSPAN18, SLC31A1, COL9A3, RMND5B, RUMY2, PPP2R3C, JUND, JMJD4, FKBP6, NOM1, GAR1, USP17L17, CTSO, SHARPIN, FANCC, PTBP1, RPS8, ZNF276, CLSPN, VKORC1L1, E2F4,
H4C5, CHODL, BMS1, COX5A, ITSN2, MRPL9, COQ4, LACTB, AQP12A, ZNF880, KHDRBS3, COXFA4, XPA, RPL6, ATP5ME, YWHAG, USP17L7, CPED1, TPSB2, USP17L24, OGA, KRTAP10-10, USP17L6P, PRDM10, ABCF1,
DCBLD2, TPSAB1, GOT2, TEX10, CDYL, GH1, GRIN2A, GPC6, MT1X, NDUFA10, KLK5, MSRB1, RNF7, CPSF4, BAIAP3, BCL2L12, CCDC78, SPATA33, TM9SF4, TFAP4, KRTAP19-6, RIGI, SRI, GTF2IRD2, MADCAM1,
MIMS1, TIMCC, RPL32, TRPM5, TRIM43B, ZMYND8, DRAP1, CYCS, PILRB, ZNF771, GJD4, MGAT5, NAA30, SOCS1, SLC27A5, IL12A, PDXK, MUC20, NTHL1, OR2T2, SETD1A, ELF2, VSIG10L, OR2L8, ITGA8,
RPL23, SLC25A3, ZNF174, XCL2, NKAIN3, RPL27A, SPTLC1, FUS, PIGX, KRTAP19-3, CA3, AKIRIN1, MAZ, CERS2, YY1AP1, CFDP1, RRAGA, YY1, ABT1, CTDSP2, ANKRD49, NDUFS3, H2AC8, EIF4H, AGBL3,
BUD13, CA5A, GLIS3, DDX56, CR1, GH2, NDUFA3, DPY19L2P1, H3-5, ZFAND5, COQ2, CPNE7, ACTR5, TRIM49, ZNF324B, TINF2, NPL, QRICH1, USP17L20, POU2F1, DUOX1, APOC1, NDUFB2, ZNF511, FBXO3,
ATP5MG, LIG1, AQP12B, NDUFB5, PSPC1, IFNA8, TMEM204, EHMT1, RPS27A, INTS12, IPO5, CGB2, CELF5, KRTAP19-1, WDR74, CYP4F11, SLC35G1, NDUFB8, USP17L27, NSUN3, C1QTNF9B, STRA8, RAP2A, SYF2, PSMF1,
MPLKIP, COP1, FSCN1, TAF1D, MRPS22, ZNF768, CADM4, IFNA6, RUMY4, PMM2, TBC1D5, CYP2A13, H1-4, MAML1, USP17L29, DNAJC19, RPF1, DLD, KAT7, TRPA1, HSD3B7, ACBD3, RAB40B, SPRR2F, TRIM64C,
USP53, UIMC1, PDSS1, CELF2, APRT, MAPK8IP3, GADD45B, CYP2U1, GRINA, ULBP1, RPL31, ATP5F1D, STAT5A, MRPS18B, SPRR2E, CTRB1, HSD17B12, SERF2, TRIM49D2, DEFB4A, CUL2, GCSH, AGO2, COMMD8, ZBTB45,
FAM135B, PIAS4, CMC2, TCERG1, IFNA16, MRTO4, RFFL, TRAF7, USP31, COG3, PRSS27, USP17L4, HEATR3, PRKAR2B, AGBL5, AZIN1, IRF4, TNNT2, UBXN2B, PUM2, KRTAP10-11, EED, CEP41, ZG16B, KLF7,
MIS18BP1, BAX, CUBN, KNTC1, R3HDM1, HERC6, GRSF1, IPPK, ARPP19, IFNA5, CHD7, H2AC4, HBQ1, DPY19L2P2, MANBA, TRIM49D1, MRTFB, CHRAC1, PKD1, USP17L15, UBE2M, OR3A1, ACTA1, PAGR1, WFDC10B,
MAPRE1, RRP36, ZNF579, ABHD11, COMMD3, DAXX, NELFA, NUCLEOLIN, PNOC, AKR1C3, TPM1, GZMM, FH, KRTAP10-8, CLCN7, FOXH1, LETM2, SLC12A9, COX4I1, CACYBP, ZNF24, ZW10, CYC1, SULT2B1, HSF1,
OR3A3, CGB3, NDUFA2, SCAND1, VCPKMT, DRC8, DPY19L2, TERF1, MTCH2, OR2L2, RPL27, NOB1, IFNA21, DLAT, RPL10A, SMG5, BAZ1B, SLC20A1, GATAD1, CHURC1-FNTB, EEF1D, H3C14, KRTAP10-2, TUBD1, ZNG1C,
NRBP2, IFNA1, TOX4, INO80B, RNF39, SDF2, NSUN5P2, GNPNAT1, RDH10, ZWILCH, LGR5, NDUFB6, MED19, MKRN1, PON2, CENPO, ZC3H11A, CR1L, GDF3, MRGPRX3, RAB40C, PSMG1, RNPS1, FBXL6, FUT1,
POLE2, TERF2IP, PON1, SLPI, ITPK1, HMCES, HCN2, TTF2, TRMT1, KRTAP13-2, FANCA, CGB5, RPS7, MXRA7, FLT3LG, SIGLEC14, KRTAP13-4, ZNF688, PGAP6, CCP110, UBFD1, SLC5A2, CD83, SEC61B, BRCA2,
ENTREP3, MAX, IMMP2L, CD1D, COX6B2, MDK, GATAD2A, PARP10, NECAP1, SERTAD3, NASP, DFFB, H2BC13, VWA8, IFNA13, ZBTB11, SKIC3, FAM193B, DNAJB6, CHD1, DSCC1, EIF3J, SOX6, CGB1, H4C4,
TRDMT1, H4C1, STRC, H3C15, TNFRSF12A, MGAT2, RUMY3, NRARP, HYDIN, FETUB, ENO3, TMEM140, NUDT15, CRYGN, SPRR2D, ZC3H3, FDX1, ELP5, CCNL2, CCNG1, SLX9, USP17L26, PRSS3P2, H4C9, DDX31,
ATP5F1C, SUCLG1, SLC25A22, ARHGEF5, PDSS2, WRN, PRRC2C, TRAPPC6B, CHMP4C, ZNF670, INPP4B, RPL36A, H2AZ1, ZNF526, RADIL, NOP9, TMEM97, UBE2Q1, USP17L30, CEP43, TRIM51G, MFSD1, ZNF597, ISOC2, MISP,
OR2T12, MGST2, MRGPRX2, H3-3A, CDH15, GGA1, RDX, FRG1, ATP5MGL, COASY, KRTAP10-6, MMP25, UQCR11, ZNF574, ULK3, MRPS26, FTCD, ZNF277, INPP5E, SURF2, IFNA17, TRMT1L, CIDEA, CDK4, MED23,
IFNA4, TPD52L1, LAIR2, WDR75, B4GALT6, CHMP5, LHB, H4C8, SH3GL1, TRIM64B, AKR1C2, PCF11, SPG21, RIOK1, USP17L19, SAA2, AAMP, NFIA, MKI67, FRG2, MYO1C, ALKBH4, FOSL2, TNFSF4, SLC4A1AP,
MTX1, SETSIP, NTAN1, MTA1, ALG2, DSCAML1, H4C2, PHKG1, H2BC11, RAB40AL, NDUFB10, ADAP1, SFMBT2, ZNHIT3, H4C14, YRDC, TAS2R38, TMED7, YAF2, ABCC6, VAPB, USP17L5, FXR1, KIF15, KRTAP4-6,
EMC4, LIMD2, ZNHIT6, USP17L8, PBK, CTRB2, KRTAP4-7, ADNP, POP7, MEF2A, ENTPD8, USP17L18, TRIM43, PAQR4, EXOSC4, POLE3, FRG2B, LYPLA1, POP5, RPS3, BRAP, CSH1, TRIM38, COX11, KRTAP4-11,
OR2T35, SPRR2G, DAZAP1, KRTAP10-5, MRPL3, LANCL1, XRCC1, CSPG4, ZNF324, CHCHD3, PANK3, USP17L1, H4C15, NCAPG2, EBNA1BP2, HEMK2, SIGLEC5, NDUFA11, NBEA, STRCP1, RAB40A, SLX4, ME2, ZNG1F, XRCC3,
DNAJA1, ZC3H11B, TRIM49B, FANCG, GBE1, DARS2, CSPP1, TAX1BP1, FNTB, EXOSC1, CSHL1, MUS81, SGPL1, KLK4, CDK5, RAD51D, STK11, ZNF524, CXCL1, WDR46, DDX21, RPP40, MTCH1, SMARCAL1, MZF1,
CYP2A6, TTI2, UMOD, TRIM28, AKR1C4, LIG4, SRCAP, CYP2A7, H4C3, POLE4, TOMM7, MDC1, NXN, MAD2L1BP, ABCF2-H2BK1, LAIR1, NMRK2, HMGN1, CLPP, BAP1, OR2L5, PCMTD2, IFNA7, SPRR2A, USP17L22,
TTC14, CCNL1, H2AX, H1-2, KRTAP10-9, EXOSC10, KIAA2013, TNNI3, APTX, AKR1C1, FUT2BP, UNC119, MMP17, RP1L1, NDUFA8, GPATCH2, ZKSCAN5, RAB11FIP3, NDUFC1, SASS6, CXCL3, NMRAL1, SPTY2D1, PRSS3, ACCSL,
C1QTNF9, COL18A1, LIN7B, IRF5, FKBPL, ZNF655, UQCR10, USP17L25, BRCA1, RNASEH1, YWHAZ, USP21, XCL1, EIF4EBP1, TACC1, CSH2, MRPL19, FN1, FNTA, NDUFB4, FANCL, DCTPP1, FUT2, PDCD5, CTNNB1,
DUSP12, EWSR1, DUSP22, ALCAM, NDUFB7, RPIA, MORF4L1, BHLHE40, NEDD4L, CXCL2, GDE1, ARMC10, POLR1F, H4C6, KRTAP4-12, MT2A, RUMY1, SRFBP1, DECR2, RPL34, TBC1D10B, TUSC2, KIAA0513, LIPT1, SLC38A2,
PRSS1, PRODH2, NDUFB9, SNAP29, NDUFAF4, SURF6, OR2T33, USP17L10, SOD2, PRSS21, POLR1E, ANKRD17, CYP4F12, YWHAE, FRG2C, NDUFS2, PNO1, RPL36AL, COMMD6, UBR5, SERPINF1, KRTAP10-12, CRX, COX17, TMEM9B,
RNF40, ISCA2, PRCC, MPG, PLIN3, PRAM1, KTI12, ASPHD1, USP38, SPTSSA, COIL, RAB24, EIF6, NOC4L, H4C11, ERCC6L2, NDUFAF1, DNAAF5, GON4L, CAPN9, TUBE1, DMBT1, RPS27L, KRTAP13-1, RPS3A,
FAF1, TAF8, NSUN5, RPL36, PRSS2, NDUFS8, HNRNPU, TCOF1, ZNF592, WDR48, TAF4, TAF3, SLC30A9, FBXL16, NUDT4, GALNTL5, ISG20, RAB5IF, SDHA, H4C12, IL17D, NOL6, TMEM87A, CGB7, CWF19L2,
HOXA9, UBE2V2, ZDHHC7, EPHB6, EXO1, ATP5F1EP2, RBM34, ABCF2, SAA1, LRRN2, H1-3, IL31RA, NDUFA6, TMX1, CNBP, MICOS10, UQCRB, RIOK2, ZNG1E, RPL9, ZEB2, PPP4R2, USP17L13, CCDC74B, URGCP,
TRIM51, MAP2K2, H4C13, RAB22A, CDAN1, IFNA10, AGXT, RPS11, MKRN4P, ZZEF1, TRIM64, PHLDA2, PARP1, ZDHHC2, VPS9D1, RTN4RL2, ULBP3, SET, SMARCE1, IQCH, CCNT1, MSRB2, ORAI3, NIT1, IFNA2,
PSME3, BRIP1, CCDC74A, MTMR9, RHBDF1, MBTD1, NDUFAF3, CPA1, USP17L2, USP17L3, SART1, NPAS1, SREK1, KRTAP10-3, MGRN1, KLF6, ACP6, ZNG1A, ZNG1B, PALB2, SRRM2

Set: PMC8586238-41467 2021 26788 MOESM6 ESM.xlsx-S2A CDE genes-S2A CDE - Genes Of The Two CCD Genes RUNX2
Study: PMC8586238
